# EOMES (eomesodermin)

Organism: Homo sapiens
Source: ChEA3 tissue library, breast
Content: genes co-expressed with the factor in samples of this tissue

Co-expressed genes (300):
CTD-2576D5.2, CTD-2062A1.2, TEX29, RP11-673E1.3, AC130360.7, RPL31P58, AC007327.6, ENO1P2, SLC41A1, CTD-2576D5.3, NWD1, FAR1P1, RP1-179N16.3, NBPF8, FCF1P1, RELL1, FCHSD1, SON, JOSD1, ATP5MFP6, IL9RP3, NOD2, SNRPFP2, ZNF394, RP11-163E9.2,
KBTBD6, PNRC2, DLGAP2, SPATA31G1, AL353898.1, RP11-723C11.2, IDI2, SERPINB9, RC3H1, GU182351.11, RPL23AP6, RP11-525G12.1, RP11-115C21.4, CTC-543D15.1, AMMECR1, RP11-1174L13.2, FDPSP4, EDRF1, CCDC197, OGFOD3, RP11-334A14.2, UBE2D3P2, RPS20P15, POLDIP3, RP11-678L1.1,
PANO1, KIR2DL4, DNAJB13, RPL21P134, RNF166, AC016831.3, MTMR14, RP11-409K20.7, MARK3P3, LY9, RPL21P66, RP11-2H8.4, RBM44, DUTP1, RP11-434C1.6, RPL23AP30, RP11-342M1.6, AC000374.1, AHCYP8, XXBAC-B476C20.10, BNIP3P38, BTF3P5, HNRNPA1P73, RP5-934G17.6, MARS1,
LYPD8, PHF13, RP11-368J21.3, CTD-2102P23.1, MTND6P18, FHIP1B, KRT18P32, RP11-267J23.1, NLRP6, OR4Q3, RP11-713H12.2, VN1R1, RP11-490K7.1, IMPDH1P4, PDXDC1, CENPC, RP11-330L19.2, RPL23AP64, SBF1P1, RPL21P43, CTC-458A3.1, ANKRD18CP, SPATA24, MTCYBP3, FRAT1,
PTH2, UBR5, CTD-2014B16.2, TRBV4-1, RIPOR1, CYCSP38, SATB1, PCNPP5, ACTMAP, ING3, RP1-145M24.1, TRAV8-2, AMZ2P1, HNRNPKP2, CLEC19A, MUC21, CAVIN4, AGGF1P1, SETP17, GAPDHP15, PPIAP16, SPOCK2, ARIH1, CYLC2, MTR,
PPP1R16B, ILRUN, AURKC, GXYLT1P6, RP11-162A23.5, MYL6P5, UBA52P7, RP11-382J24.2, SP140, RP11-92K2.2, AMY2A, RP3-468K18.7, SRRM5, ICOS, RPL31P7, RPS24P14, GAPDHP27, ODC1, CTD-2525I3.8, ARFRP1, GNL1, LRRC47, CALML6, CTLA4, C12orf43,
RP11-488L18.1, GCK, RP11-57C13.5, RP11-366I13.3, RP11-7F17.1, EEF1A1P21, RPL31P59, TDRD3, UROC1, FTH1P4, CTD-3105H18.14, RP11-382N13.4, RAC1P2, CSRNP2, RP11-225N10.3, AP000354.2, QRSL1P3, USH1G, HSD17B8, RPL21P33, TTLL6, AC006335.11, MDFIC, AK6, CT45A11P,
RXFP4, RP11-203F10.6, RP11-56B16.2, MYL6P3, AMZ2P2, CTD-2576F9.1, GFOD2, ZZEF1, RP11-613M5.2, PBXIP1, FAM117A, PRKXP1, RPL7L1P3, GDNF, STK38, MCTP2, RP11-93O14.1, HLA-DQB2, NDUFB8, EEF1A1P20, C17orf67, RP11-118F2.2, CTB-50L17.2, FDPSP3, FAR1,
PPP1R15A, SLC22A9, RNF216P1, RP11-777J24.1, RP11-193E15.4, RPL31P63, CTR9, TOX, ADAMTS20, SBF1, PDXDC2P, GOLGA2P10, PNPLA8, AC009414.1, RP4-575N6.2, CD69, HNRNPKP1, GAPDHP67, ZBTB43, RP11-298A10.2, ADCY10, ERICH6, RP11-175P13.3, RP11-380G5.3, PPP2R5C,
HNRNPCP4, GAL3ST4, EEF1A1P2, RP11-339A7.1, ALG1, ELK3, PFN1P2, RP11-119H12.5, AMD1P2, FBXW12, ZBP1, RP11-23J18.1, RPS19P3, TADA2B, IL23A, FRG2, RASGRF2, CTB-33G10.1, SPHK2, EIF4A2P4, PPIL4, RPL23AP59, XXBAC-BPG248L24.12, CCL3, IFT88,
TMPRSS6, EEF1A1P4, FAM86FP, RP4-742C19.12, FAM216B, GAPDHP68, MT1A, UBXN1, CARMIL2, GNLY, SLC7A5P2, RWDD4P1, PTPN22, RDH8, AL365202.1, RP11-330H6.5, ATG9A, RPL4P5, GS1-124K5.10, SYTL3, GAPDHP41, PRDX3P2, AC007325.3, AC023491.1, RP11-278L15.6,
FTH1P23, RP11-80H5.5, TAF5, TRGV3, WFDC8, CRB1, RBBP8P1, IL2RB, RP11-462B18.1, MT1XP1, TAOK2, AC002310.10, FOXI3, EEF1A1P22, RPS28, IARS2P1, ABCC1, RPS26P28, IGHVII-28-2, SAV1, UTS2B, AC087163.2, EIF4BP6, CD28, USP50
